CCDC28A (Homo sapiens): relations recorded in MSigDB transcription factor motif sets

CCDC28A has its expression controlled by ELK1; FOXO4; STAT5A.